Factor: EP400 (E1A binding protein p400)
Species: Homo sapiens
Database: ChIP-Atlas target genes
Method: ChIP-seq peaks within 1 kb of the transcription start site, averaged over public experiments; at most 1,000 genes are listed

Genes ranked by mean peak score (1000):
YARS1, S100PBP, NME1-NME2, NME1, DDX42, CCDC47, PREPL, CAMKMT, METTL1, EEF1AKMT3, USE1, SNRPE, IARS1, RPSA, TBL1X, RPL5, SNX5, MGME1, SSBP1, PSME3, PDAP1, BUD31, SEC24C, SEC13, MRPL42,
GOLGA3, MRPL3, PHPT1, LARS1, FASTKD4, MRPL27, EME1, DUS3L, ULBP1, SRCAP, LOC730183, ZNF460, RIF1, PTBP1, TRUB2, COQ4, ITFG2, BAGE4, BAGE3, BAGE, RPL23A, ASNS, RNPS1, HNRNPUL1, POLE3,
C9orf43, NACA, SPRYD4, SZT2, MED8, SRSF7, NRAS, MARS1, ARHGAP9, HPS5, GTF2H1, PPP2R3B, CCDC124, PPAN-P2RY11, PPAN, RBM3, EIF3E, LARP1, EIF4A1, CCT2, SNRPD1, RSL24D1, MAGOHB, DYNC2I2, SRSF6,
RPS14, AKR1A1, BIRC5, EIF2S3, XPOT, NFYC, CCNI, MRTO4, EMC1, ATAD2, TMA16, TRMT2A, RANBP1, EPRS1, GBA1, NUP155, UBE2S, TVP23B, CZIB, HSPA9, ALG13, VMAC, NDUFA11, CALM2, KLF16,
TARS1, NUF2, LTV1, SEC14L1, LZTR1, PWP1, POC5, GARS1, HERPUD1, ILF2, WARS2, PEMT, ATP5MC2, TMEM87A, GANC, TMEM248, PSMA1, INTS7, DTL, CASC3, RPS3A, CYCS, TRMO, LAPTM4A, SUPV3L1,
NCBP2AS2, NCBP2, RPL10A, PTMA, GNL2, ANAPC5, UBFD1, EARS2, NAT10, SRSF3, ANAPC10, ABCE1, KIF15, KIAA1143, RPS8, NOL10, BRWD1, KMT2E, PMS2, CSDE1, AIMP2, WTAP, SOD2, CACYBP, ZFPL1,
CDCA5, ZNF529, CCDC86, BUB1B, PAK1IP1, C6orf52, NOL8, CENPP, NLE1, MSTO1, MVK, YWHAE, G6PC3, SGTA, RBM28, DDX21, HMGB2, SEC31A, CSTF3, UQCC2, PBRM1, GNL3, PAXBP1, NUP214, UBA52,
CLTC, KNTC1, LRRC59, RSPH3, SNRPF, HNRNPAB, DPAGT1, TM9SF4, CAND1, GDI2, SPHK2, RPL18, MRPL54, APBA3, DGCR8, TSR1, SGSM2, ZNF3, ZNF785, RPS11, MRPS33, RSL1D1, NSUN4, RPL27, HDAC5,
GPT2, CBX5, UFC1, CENPF, CCNG2, STYXL1, MTHFD2, KCTD9, CDCA2, POLR3D, TRIAP1, GABPB2, WDR4, TWNK, MRPL43, RANBP2, DDX56, DDX18, KIF2C, NOL12, CMSS1, SRD5A1, GTPBP4, SELENOH, SLC38A1,
P4HB, RPS15A, AP1G1, EIF2S2, SERP1, EIF2A, EIF1AD, BANF1, UTP25, TMEM186, PMM2, RPL37, CCNB1, SLC35B1, EIF3D, SNRPB, UBAP2, NOL7, DYRK1B, ZNF121, SLC39A3, SCAMP2, PPIL1, MARCHF7, NRL,
TMEM268, PPP5D1P, CALM3, TRAPPC4, RPS25, ARID4A, NOP16, HIGD2A, ZNF143, EIF2AK3, RBL1, KMT2D, MDM4, ZNF598, MAP4, THUMPD3, ERCC1, ABCF1, UGDH, SEC22B, HNRNPA1, ATAD3A, RPL21, SFPQ, MRPS18B,
UBAP2L, LTAP1, STK40, C2CD5, HSP90AB1, GID8, DIDO1, MDC1, PSMD7, DNAJA3, MCM7, AP4M1, ZNF574, CALU, RRN3, DARS1, DDX39B, RPS26, CSTF1, AURKA, HERC1, UNK, ANP32B, MRPS17, CWC25,
TMEM18, PUS1, MXD3, VMP1, PTRH2, CDK4, NOLC1, RPS3, TTK, RHEB, GNAT2, AMPD2, PRC1, OSGEP, GABPB1, APEX1, PFAS, BLOC1S6, GTPBP10, DCAF11, DUS2, DDX28, EIF3B, NASP, NUCKS1,
TSEN2, SRSF10, ZNF202, GART, RMI1, HNRNPK, YIPF3, POLR1C, FNTB, THAP7, SNRPC, RACGAP1, RCCD1, PABPC1, MRPL48, SEC61B, ALG2, GTF2A1, SLC39A9, ERH, RPF2, PRR3, GNL1, ADNP, NFE2L1,
S100A13, CHTOP, RPLP2, PLK1, LONP1, CATSPERD, PSMD14, NSUN6, ARL5B, MLH1, EPM2AIP1, PPIL2, ZWILCH, RPL4, PINX1, ANP32E, WDR43, SRSF11, NKIRAS1, MED20, BYSL, ZC3H6, CARS1, SNRNP200, FUS,
RBM8A, RAB5A, EFHB, KICS2, NCDN, KIAA0319L, CTU1, MDN1, CKAP5, ATF4, RPL11, NDUFS7, PITHD1, MRPL17, RPL36A-HNRNPH2, RPL36A, MRPL15, BTK, SRP9, DNAJB12, ZNF561, TMEM258, FEN1, ENO1, REXO4,
RPL9, LIAS, MRPS16, DDX5, RPS13, RUSF1, GTF2H3, EIF2B1, SCFD1, RPL23, HEMK2, SUGT1, PPIH, LUC7L3, RPL15, BAZ1B, STX5, PRMT5, B4GALT3, MRPS15, ATAD3B, TK1, MGAT1, FBXW8, PRKDC,
MCM4, MSL2, TCAIM, ZNF593, C1orf232, TPR, ODR4, MTRFR, ZNF565, ZNF146, SLC3A2, SF3B3, COG4, NOP58, ZNF687, SLC33A1, SLBP, WDR36, RAD50, SMIM12, RPL22L1, MTHFD1L, MORF4L2, RIOK1, CAGE1,
KDM3A, AURKB, TXNDC12, BTF3L4, SMDT1, DPP3, INHBE, ZNF771, PSMD9, HPD, BMS1, NCOA7, MRPL24, TMED1, DR1, YBX1, EFTUD2, DNAAF19, DDX41, MTF2, TSN, HSP90B1, PNO1, EIF1, ARL1,
RPS16, VPS52, RPS18, SNRPA, ACTMAP, LAMTOR5, NARS1, NCSTN, COPA, PES1, PLK3, POLD2, DHX33, SRPRB, TFPT, PRPF31, FAM133B, UBIAD1, UBE2I, THG1L, TARBP2, UBE2D3, COX20, PRKAR1B, SLC35A4,
APBB3, SRRT, GUF1, MZT2A, THOC6, HCFC1R1, CCDC97, TMED7-TICAM2, TMED7, TSLIG2, MCRS1, INCENP, NIFK, DCLRE1C, TUBA1B, KLHL18, KIF9, SEC24A, MSH5, MPHOSPH10, MCEE, TSEN34, SPATA24, RPLP0, MBOAT7,
CCNA2, CFAP410, NDUFC1, NAA15, CCDC90B, TSNAX, CFAP20, PNPT1, TPX2, PSMD5, RPL38, ASPSCR1, SECISBP2, RPL7A, MED22, PDIA4, ZRANB2, KIFC1, SLC25A32, FNBP4, DCAF13, TSLIG1, TIMM23, RBBP4, TIMM13,
THAP5, DNAJB9, ILF3, DDX1, CAD, SLC9B1, HNRNPF, HSPE1-MOB4, HSPE1, HSPD1, TMEM222, FANCD2, GPN3, FAM216A, DPH5, HIRIP3, DDIT4, HNRNPR, CCT5, BCAT1, ATPSCKMT, TOE1, OSTC, MUTYH, ING3,
SYVN1, MIS12, DERL2, UTP11, RPS10-NUDT3, RPS10, KAT5, SERBP1, RRP15, GORASP2, THNSL1, MRPL20, MECR, UQCC4, BRIX1, NOB1, SRSF1, RPS2, NDUFS3, KBTBD4, XRCC4, TMEM167A, ITGB3BP, EFCAB7, DLAT,
NIP7, COG8, PRPF6, CRCP, NUP205, NOP14, GRK4, DDX19A, SLX1B, SLX1A, NUBP1, BOLA2B, BOLA2, PAAF1, COA4, CCDC59, RTL10, GNB1L, RANGAP1, TRIM59, ARMC5, ZNF292, RECQL, GOLT1B, RPL6,
RPL22, DCXR, SURF6, PIGW, MYO19, CCT8, YTHDF2, BAG6, RPS19, TOP2A, TRAPPC6A, POLR2J3, HES4, BLOC1S3, LRRC40, STT3A, RRP1, TOMM5, UBE2T, TMEM167B, FDXACB1, CFAP68, TRIP6, NOC4L, DDX51,
DDX39A, THOC1, MTG1, TSEN15, KNOP1, GOSR2, HNRNPA3, TBCB, POLR2I, LUC7L, ZNF274, CYP51A1, C19orf48P, ZC3H15, FBXO5, PPIG, SLC19A1, PPP1R15B, EIF3M, TNPO3, UBXN8, SNF8, ANAPC7, TDG, SETDB1,
TMPO, RITA1, OGT, DDX54, PSMC3, COMMD1, CCT4, SMC4, IFT80, SFSWAP, NAGK, NFX1, DNAJC2, TMEM208, FBXL9P, RPL30, ZNF655, TRA2A, EIF4EBP1, RPS12, RFWD3, SNRPG, OSBP, MRPL1, ACBD3,
KCTD5, BRPF1, STT3B, RPS24, HEATR1, H2AZ2, SND1, SEC22C, POLR1B, YIF1A, TMED2, NEFH, PPA1, ZCCHC7, CDK5RAP3, GMNN, RPL24, RUMY3, DPEP2, NDC80, METTL4, TATDN1, RPL12, NDUFB9, LRSAM1,
SMYD5, PRRC2A, HDAC2, ZNF566, PHF19, ZNF558, MCM3, TIPIN, IMP4, VMA22, PELP1, DIMT1, MRPL12, AAAS, ANKRD36C, MEMO1, PSMC5, FTSJ3, RPL13, IPO7, MRM1, SNRNP70, RUVBL1, UFL1, PSMC4,
UBE2Q1, YEATS4, MTLN, RPL35, ARPC5L, STAM2, RPL35A, DRC9, UMPS, ETF1, PMF1-BGLAP, PMF1, MAZ, PAPOLA, COA6, TXLNA, SRPRA, NUP107, CLPB, TRMT61B, RPL29, RAB30, NUTM1, NOP10, MED15,
ZMPSTE24, ATXN7L2, IPO11, COA7, BTF3, SMN2, SMN1, PTGES3, XRN2, TOMM70, LNP1, SCFD2, MRM3, GLOD4, SFXN4, PIM1, SS18L2, PIGO, CD63, ZCCHC17, SNRNP40, KPNA2, FBXO8, CEP44, ZFP91,
KIF18B, ADK, RPS27, TPRA1, MCM2, THUMPD2, PEX12, GTF3C4, DDX31, XPO1, RARS2, ORC3, JAGN1, IREB2, CNOT1, ZNF335, RPL18A, EIF4E, DARS2, CENPL, MRPL21, IGHMBP2, SLC39A11, CTPS1, REXO5,
ERI2, NUDCD3, C8orf33, ACCS, PRORP, PPP2R3C, MRPS28, MAPKAPK5, AEN, OLA1, CUTA, WDHD1, SOCS4, FLAD1, TMEM39B, COPG1, SPC25, DDX3X, PPAT, PAICS, INPP5B, CUL5, DNAJC30, BUD23, ARHGDIA,
NUP35, RPL8, C2orf42, RPS29, ZNF207, POLE4, USO1, GTF3C2, RPUSD4, SIRAL1, KDM5C, ARHGAP11A-SCG5, ARHGAP11A, KHDRBS1, RPL32, THOC5, CYP20A1, ERCC6L2, ZNF497, ARL14EP, CDC20, RPS7, RTF1, CCDC174, NFE2L2,
TAF4B, NGRN, MAGOH, ICE2, ZNF507, KRIT1, ANKIB1, ZNF263, METTL2B, RPS28, RABEPK, PIMREG, PARL, NDUFA7, IPO4, PUF60, WDR89, SRP19, PYCR1, PPIF, CSNK1D, BRD2, RPP40, USP36, PUM1,
MAD2L1, BOLA2-SMG1P6, RBM4B, HDAC4, TBL3, DHDDS, SRGAP2, MRPL40, HIRA, RUMY1, COIL, TSC1, GFI1B, SF3A2, PLEKHJ1, GTF3C6, MRPL45, UBQLN4, LAMTOR2, KHDC4, GTF2H2, ECHDC1, HNRNPA0, SETD1A, ZNF180,
TBCK, AIMP1, YJU2, SLC6A9, INO80C, SDCBP2, UQCRH, SHC1, LRRC41, EIF2B3, DNTTIP2, CKS1B, RWDD2A, PGM3, EIF4A2, NOP53, MATR3, CHEK1, GLYCTK, AP3S1, RABGGTB, RPL36, DNA2, GLRX5, EBNA1BP2,
CFAP57, EEF1AKMT4-ECE2, EEF1AKMT4, ALG3, DDOST, ATR, GALK2, GORAB, KPNB1, KANSL2, ALG8, MMADHC, CPEB4, ZZZ3, RBM18, MRRF, KIF20A, BRD8, SNRPD2, QPCTL, CDK5RAP2, URB1, RRP1B, HSF2BP, ANKRD36,
UTP3, KIF23, ACOT7, WDR74, MTO1, VIRMA, TTI1, RPRD1B, COPS7A, ZC3H11A, VPS26C, GTF2H2C, GGA1, PDE12, MXD1, PSMG2, CEP76, USP16, TBC1D22A, UTP4, PSAT1, DERPC, CHTF8, VPS33A, MAK16
